# Dna endonucleases (EDNASE)

Organism: Drosophila melanogaster
Source: FlyBase gene groups

Unclassified dna endonucleases (EDNASE-U) (6):
CG42391, CG7139, CG8679, DNaseII, Drep4, EndoG

Class ii apurinic or apyrimidinic endonucleases (APENASE) (3):
CG6171, RpLP0, Rrp1

Crossover junction dna endonucleases (CJEDNASE) (3):
Gen, mus81, slx1

Single-stranded dna endonucleases (SDNASE) (15):
- CG33346 (uncharacterized protein)
- Tengl4 (Testis EndoG-Like 4)
- Ude (Uracil-DNA degrading factor)
- Tengl3 (Testis EndoG-Like 3)
- Tengl2 (Testis EndoG-Like 2)
- CG14118 (uncharacterized protein)
- Tengl1 (Testis EndoG-Like 1)
- CG6839 (uncharacterized protein)
- CG12917 (uncharacterized protein)
- mei-9 (meiotic 9)
- mre11 (meiotic recombination 11)
- Sid (Stress induced DNase)
- CG3819 (uncharacterized protein)
- CG14120 (uncharacterized protein)
- CG14062 (uncharacterized protein)

Deoxyribonucleases i (DNASE-I) (2):
- Dcr-1 (Dicer-1)
- Dcr-2 (Dicer-2)

Flap endonucleases (FENS) (7):
Dna2 Fen1 Gen mus201 mus81 slx1 tos

Identifier: FBgg0001465
Parent terms: subgroup of Dna nucleases (DNASE)
Child terms with annotated genes: Unclassified dna endonucleases (EDNASE-U) (6); Class ii apurinic or apyrimidinic endonucleases (APENASE) (3); Crossover junction dna endonucleases (CJEDNASE) (3); Single-stranded dna endonucleases (SDNASE) (15); Deoxyribonucleases i (DNASE-I) (2); Flap endonucleases (FENS) (7)
